# Kabuki syndrome

Organism: Mus musculus
Source: Alliance of Genome Resources disease annotations
Evidence codes: IEA electronic annotation; TAS traceable author statement

A syndrome characterized by multiple congenital anomalies and mental retardation. Other characteristics include a peculiar facial gestalt, short stature, skeletal and visceral abnormalities, cardiac anomalies, and immunological defects.

Associated genes (2):
- Kdm6a (lysine (K)-specific demethylase 6A): implicated, TAS (Kdm6a<tm1c(EUCOMM)Wtsi>) PMID:29073101; TAS (Kdm6a<tm1.1Homy>) PMID:36412518 | implicated via orthology, IEA based on KDM6A (Hsa)
- Kmt2d (lysine (K)-specific methyltransferase 2D): implicated, TAS (Kmt2d<Gt(RRT024)Byg>) PMID:25273096; TAS (Kmt2d<tm2.1Kaig>) PMID:32541010; TAS (Kmt2d<Gt(RRT024)Byg>) PMID:33431871 | implicated via orthology, IEA based on KMT2D (Hsa), kmt2d (Dre)

Identifier: DOID:0060473
Synonyms: Kabuki make up syndrome; Kabuki makeup syndrome; KMS; Niikawa-Kuroki syndrome
Parent terms: is a syndrome; is a vestibular disease; is a hematopoietic system disease; is a Multiple Abnormalities
